Organism: Homo sapiens
Source: DisGeNET, all sources
Class: Finding

Score 0.1 to 0.3 (9):
- COL1A1 (collagen type I alpha 1 chain)
- COL5A1 (collagen type V alpha 1 chain)
- COL5A2 (collagen type V alpha 2 chain)
- FGFR3 (fibroblast growth factor receptor 3)
- PCGF2 (polycomb group ring finger 2)
- NAA10 (N-alpha-acetyltransferase 10, NatA catalytic subunit)
- INTU (inturned planar cell polarity protein)
- BCOR (BCL6 corepressor)
- TRPV4 (transient receptor potential cation channel subfamily V member 4)

Disease: Long thorax
UMLS: C0575484
